[protein]-3-O-(N-acetyl-D-glucosaminyl)-L-serine/L-threonine O-N-acetyl-alpha-D-glucosaminase activity
Homo sapiens, Gene Ontology annotations

Catalysis of the reaction: 3-O-(N-acetyl-beta-D-glucosaminyl)-L-seryl/L-threonyl-[protein] + H2O = L-seryl//L-threonyl-[protein] + N-acetyl-D-glucosamine.

Identifier: GO:0102571
Parent terms: is a hydrolase activity, hydrolyzing O-glycosyl compounds; is a catalytic activity, acting on a protein
Aspect: molecular function
Evidence codes: EXP inferred from experiment; IBA biological aspect of ancestor; IDA direct assay; IEA electronic annotation

Genes annotated directly (1):
- OGA (O-GlcNAcase): enables, IDA PMID:11148210; EXP PMID:11788610; EXP PMID:18586680; EXP PMID:20863279; 4 more
